adult fruitless aDT-a neuron
Drosophila melanogaster, Alliance of Genome Resources curated wild-type expression

Adult fruitless neuron that develops from neuroblast ALad1 (Ito et al., 2013; Yu et al., 2013). There are approximately 33 of these cells per hemisphere (Cachero et al., 2010).

Identifier: FBbt:00110415
Synonyms: fru-aDT-a
Parent terms: is a supraesophageal ganglion neuron; is a fruitless expressing neuron; is a adult ALad1 lineage neuron
Child terms with annotated genes: adult antennal lobe projection neuron VA1v adPN (5)

Genes expressed here (1):
- fru (fruitless): (adult stage, immunohistochemistry) PMID:24440391; (adult stage, in situ reporter) PMID:20832311; 1 more

Further genes annotated to more specific terms (5):
tup, Ten-m, acj6, Eaat2, Chi
